Disease: episodic ataxia type 1
Species: Rattus norvegicus
Database: Rat Genome Database disease ontology annotations
Description: An episodic ataxia that is characterized by periodic ataxia and frequent myokymic discharges, and has material basis in autosomal dominant inheritance of mutation in the potassium channel gene KCNA1.
Identifier: DOID:0050989
Synonyms: AEM; AEMK; EA1; EAM; episodic ataxia with myokymia; hereditary paroxysmal ataxia with neuromyotonia
Parent terms: is a Myokymia; is a episodic ataxia
Evidence codes: IAGP association of genotype and phenotype; ISO sequence orthology; ISS sequence or structural similarity

Genes annotated directly (2):
- Kcna1 (potassium voltage-gated channel subfamily A member 1): IAGP PMID:22206926; ISO from CTD; ISO from OMIM; 2 more
- Kcna1<Adms>: IAGP PMID:22206926
